# metanephric interstitial fibroblast development

Organism: Mus musculus
Source: Gene Ontology annotations
Aspect: biological process
Evidence codes: IMP mutant phenotype

The process whose specific outcome is the progression of a metanephric interstitial fibroblast over time, from its formation to the mature structure.

Genes annotated directly (1):
- Osr1 (odd-skipped related transcription factor 1): involved in, IMP PMID:18835385

Identifier: GO:0072259
Synonyms: metanephros interstitial cell development
Parent terms: is a renal interstitial fibroblast development; part of metanephric interstitial fibroblast differentiation
